Set: PMC5522241-oncotarget-08-41265-s002.xls-Down-regulated-Symbol
Species: Homo sapiens
Database: Enrichr library Rummagene signatures
Study: PMC5522241
Set type: gene sets mined from supplementary tables of open-access papers
Resource: https://rummagene.com/

Labelled down (1021):
TNFAIP2, RACGAP1, EEF2KMT, OAS3, UTP14C, INTS13, CMTR2, AGMAT, GNAQ, PIGW, HASPIN, PPP2R2A, DDX60, TMEM11, TRIB2, SUSD1, MTARC1, NUP42, CYP26B1, PCM1, M6PR, TLE1, XRCC3, COBL, CDC6,
DNM1L, PEX5, KLHL9, CMTM7, AUNIP, ACTRT3, FOS, KEAP1, TGS1, ESRRA, MED4, BRIX1, SLC48A1, ZBTB43, KDM6A, ELOVL6, NUDC, CNOT7, KLK11, MRPS25, PRIM2, CHKA, TOP1MT, DTX3L, GMEB2,
ATF5, CENATAC, FARSA, ZNF148, FAM167A, ADAP1, FBXL6, STAP2, COX15, CEP72, IQCN, HNRNPAB, TIPIN, NUP214, LAS1L, CSTF2, PRKAR1B, DRG1, WDR73, EARS2, PTK6, UNG, TIMCC, SPATA13, HGH1,
FBXO32, SEH1L, TFDP1, SRP68, ABTB2, PARL, KIAA1671, GLB1L2, DDX54, MROH1, MED22, ISY1, TBCC, RSAD2, RNF207, SPR, ARHGAP39, RXRA, SURF6, FOXO1, FUT2BP, MCCC1, BSPRY, METTL1, MAPKAP1,
UPK3BL1, SLC25A19, MIB2, SEC16A, TOR3A, TEAD4, TOB1, SCD, MRPS30, GLE1, MARCHF5, PSG9, CMTM4, RRS1, PSPC1, IFIH1, MST1R, IQCB1, ESPN, TIMM44, WDR53, ILF3, DFFA, KRT18, GART,
TONSL, TAF2, GATM, AZIN1, EPRS1, RIPOR1, LRRC8A, TMEM87A, WDR43, OIP5, MRPS2, NEMP1, LY6E, CCDC86, INPP5D, JUP, PARP10, UFM1, ZBED4, TSEN54, HSH2D, MAF1, CPSF1, PTGES3L-AARSD1, ARHGAP30,
HNRNPA1L3, CDS1, RAD23B, ADRM1, APOBEC3H, ELAPOR2, DHRS7B, CHCHD4, PYM1, TRAP1, LLPH, ZNF707, RBM26, BRD3, CCNB2, FBXO6, TFDP3, ANKMY2, NUDT18, ZDHHC3, PNO1, NAPRT, MRRF, RGS19, PEPD,
GTF2H3, KNOP1, CENPK, UBE2Q1, MLXIPL, PATL1, IFIT2, ELP3, IPO5, PRICKLE1, ZDHHC23, INSIG1, GRB7, PPAN-P2RY11, MTO1, NIP7, ZNF664, LAMP3, SLC25A36, ELMO3, ARL5A, PSPH, TOP2B, MILR1, DHCR7,
RHNO1, ST6GALNAC2, FDFT1, IRAK2, ATP2C1, ESRP1, HSD17B12, NR2C2, TPX2, SH3GLB2, CHEK2, ABLIM1, EFNB1, RHOD, TP53BP1, WBP1L, CD2BP2, ISY1-RAB43, FBXO21, GDA, CAPN1, EZR, PLCXD1, PLEKHA6, RELB,
NEIL2, NAA35, CUL5, HMCES, MGME1, PRPF19, SHANK3, NR2F6, BLM, PRMT3, PHLDB1, NLRP7, VSIR, GOLPH3, DENND6B, SLC35A1, SUCLA2, TJP2, HACD2, ARRDC1, AFG3L2, FAM110A, UPK3B, PDE9A, CMAS,
PPL, PHACTR2, PRAG1, ALKBH6, PCNA, MCRS1, RPUSD2, SCG2, PAX6, RGMA, TOE1, SYTL3, CAV1, IFFO2, CYTH3, PCSK5, TSSC4, JDP2, GAPVD1, PAWR, FOXJ2, SLCO1B7, RYK, YDJC, WDR18,
PSG4, DOCK9, DAAM1, SYS1, IVD, TIGAR, NTSR1, PSMD6, SLC71A2, UBE2J1, CEACAM1, ERP27, EPOP, NEDD4L, LRRFIP2, NCAPD2, FCHO1, ACADM, SAPCD2, CHEK1, PTGES2, SLC1A3, ACTL6A, AAGAB, PEX6,
ADCK5, PLIN4, NDUFV1, DUT, TIMELESS, ETNK1, UNC93A, STAT6, WASHC5, RFC3, ZC3HAV1, CCDC77, RBM42, BRMS1, CLN6, MAPKAPK5, COMMD2, USP18, NEK2, DHRS2, TTC17, BRI3BP, NAT10, HMMR, PKP2,
SLC44A3, SF3B3, DHCR24, SLC27A3, ACER3, GTF2F2, THG1L, PLCE1, MSRA, ABITRAM, UBE2G2, EPHX3, RNF126, LYPLA1, OVOL2, BBX, FIGNL1, SLCO1B1, PES1, MTHFD1L, RAB5B, CHMP4C, PA2G4, CDCA7L, PLEKHG6,
SH2D4A, EXOSC8, OTULIN, LRP11, CWF19L2, SGTA, KNSTRN, FBXL2, PPIA, LMO2, CEACAM6, SLC38A10, LTV1, EIF4H, TPRA1, NFKBIA, PLEKHA7, NUP85, YEATS4, PIR, CDK2, ARPC4, SUSD2, MMACHC, TBC1D8,
AARSD1, UHRF1, SUN2, NUCLEOLIN, IARS1, DNPEP, ANKDD1A, OASL, FEN1, RABEPK, ZFYVE19, CKAP2, ADGRF1, CDC50B, TRIM32, JPH1, EVPL, SLC2A8, TRMT5, DDIAS, JUNB, SPAG1, CCT6A, HNRNPUL1, B3GNT3,
NCS1, GJB2, TMEM250, XAF1, SDCBP2, SRGAP1, TIPARP, CLDN23, PHF5A, PSG1, DNASE2, CEACAM7, TULP3, MVD, TMEM125, PINX1, CBX5, SYTL1, RFX1, TCIM, CAT, PRIM1, NDUFA9, POLA1, PRSS8,
AKAP10, THOP1, WDR74, OSBPL10, DEXI, YARS1, SACK1H, SLC7A5, MSX1, FASTKD4, PDCD6, PROM2, TNNI2, EAF1, CRBN, DHX37, ZCCHC8, ETS2, RMI1, TK1, AMDHD2, RHOT1, USP41P, HOOK2, PHF11,
EPAS1, DNAAF5, CEP152, UBE2E1, DDX10, TEK, CDV3, KLF2, LYAR, CNTRL, ACACA, FXYD5, OSBPL5, THOC1, ADGRG5, RAB25, PTGES, CSRP1, TANC1, ID1, MCCC2, PLPBP, CERS6, ABCE1, DDX39B,
SNRNP40, DENND2D, LDLR, USP10, STK26, SF3B2, SEC14L1, YJU2, NELFB, LRRC58, TGFBRAP1, SNRPB, DUSP26, TRIM25, MTERF3, NHLRC2, MCM10, RAB21, PRRG2, PRR5, SPECC1, KIF20B, NR1H3, YARS2, NAXD,
E2F2, LIAS, CBX4, TUBE1, TFB2M, JSRP1, ARPC5L, MB, MARVELD3, CDH3, PPP6R3, NUP210, GPR35, ATP6V1B1, SLTM, APOBEC3B, SUGT1, TSFM, RARRES1, MRPS10, EXPH5, S1PR4, SRD5A1, PHLPP1, NLRP2,
TRAF2, MCM3, GSDMD, ZNF318, CPLX1, SMC3, SH3PXD2A, WDR5, HPDL, GPR87, PKP4, SUPT16H, SEPHS1, HOXB2, MPRIP, TARS1, GSK3B, LRRC14, POLR3B, SLC45A3, WDR45B, FBXL18, BCCIP, STK3, POLQ,
PKN3, XAB2, TAPBPL, DBR1, XPOT, GJC2, RABGAP1, UBE2E2, BCL2L2, FNTA, CIPC, SPRYD3, KDM5A, CEACAM5, LIN9, POLM, NUDT15, VOPP1, CTNNAL1, GSR, LYL1, TH, PRSS22, TATDN2, TMPRSS4,
ADRB2, PSG8, TOGARAM2, EIPR1, KATNIP, SHARPIN, KLHL42, ARMC7, ASF1B, TBC1D4, N4BP2L2, RBSN, RGCC, XPO7, HNRNPA1, NSDHL, FKBP4, GTF3A, PHLDB2, PRKDC, MDK, DHX9, NOP56, RAD54L, MTHFD1,
PLEKHF1, HNRNPA1L2, CCDC97, KDM2A, GTF2E2, TTK, CANT1, TMC5, PLA2G3, KCTD10, KDF1, ELF3, FAM86B1, WRN, ANXA9, SERINC2, DIAPH3, PCDH7, XRCC6, GMPS, CHRAC1, CDCA2, APOBEC3G, NOS3, QSOX2,
PSG7, TMC4, CD9, ATAD2, PACSIN3, UROS, ATP6V0A2, ALDH3A1, REEP6, STX19, FAM86B2, TEX10, GPAA1, APOBEC3F, MYO6, ARHGDIB, STRBP, CDC14C, DDX39A, PALB2, NEK6, ZDHHC5, NEURL3, RESF1, ERI1,
DGAT1, CSNK2A3, SLC45A4, LRRC56, HERC6, PKN2, PISD, PHF14, AQP5, DSCC1, C1QBP, SP2, CELF1, NMRK1, LRG1, COPG1, RAD21, LEMD3, ZNF263, PLSCR1, LRRCC1, SZRD1, PRPF6, UBP1, CACNG6,
SNRPD3, TRIOBP, IRAK1, RRP12, ELF5, AMER1, CNOT10, EFHD2, IFIT1B, RAB17, SCNN1G, RASEF, SDC4, PUS1, CSNK2A1, RALBP1, KLK10, NDUFAF6, HOXA6, AP1M2, UPK2, DENND11, NUDCD3, ASH2L, DROSHA,
ASAP1, TTI2, EML3, VHL, PDS5A, TJP1, SNAP29, FAR2, SLC38A1, RRP9, XRCC1, EMC8, MSMO1, SLC35F2, ANKRD11, NT5E, RABL6, CDK19, PITPNB, IRF7, GIPC3, FOXM1, ACOT4, SH3BGRL2, COMT,
GSE1, NFIX, NAT9, NUP37, NMI, ERICH1, BICDL2, SLC27A2, MLF2, DHRS3, ZNF696, RSL1D1, SMU1, AIMP2, PHACTR3, LMNB2, DCTPP1, CDC45, DCLK1, TRNT1, SLC49A4, KIF4A, SLBP, PYROXD1, CDCA3,
TRMO, EPHA1, SLC19A1, TRMT61A, SGO1, PARN, RHOF, POLR3E, PKMYT1, SEMA3A, LTO1, NUP62CL, CD83, ST14, OSBPL1A, PGGHG, RPL8, NADK2, SLC37A2, CGAS, SERTAD4, PLLP, SUZ12, SOCS2, DYNC2I2,
ARHGAP19, RTEL1, ALDH3A2, NCAPD3, MUC1, SF3A2, TRAK1, NIPA2, PTPA, ODF2, TSEN2, MKRN2, KBTBD11, DKC1, URM1, DLG1, AGPAT5, MPZL2, HMGCS1, FERMT1, BZW2, WDR4, IL20RA, SRRD, ARID3B,
NUFIP2, EXOSC2, MAPK15, CA2, NUP188, PHLDA3, SLC3A2, RANBP1, XK, ITPK1, SLC16A5, NCCRP1, TICAM1, KIF22, SIPA1, PSG3, DDX18, FGD2, RAB26, CDK4, HOXA2, CNOT2, LRPPRC, SPINT1, FEM1A,
RECQL4, ARF3, LSS, BIRC5, RAB20, ATG101, SHMT2, HDHD3, WNK1, PSMC3, HEATR1, HDGF, ENTR1, ARL14, MTA2, MUC20, GPRC5A, DERL1, LRATD2, GFUS, HLTF, FGD3, RNASE4, RERG, STIP1,
SETSIP, RCC1, PROSER1, SPOUT1, CRACDL, AEBP2, CHD4, SLC2A6, POLE, LCP1, ESPL1, RFC4, ABHD10, APOBEC3D, RPL22L1, IPO8, TOR1A, OBI1, MISP, MCM4, OAS1, HELLS, KAZALD1, NOP14, CAPN8,
CYC1, NKD2, PPAN, LAP3, PMEL, CTDSPL, TXNRD1, NCLN, GPN2, SDAD1, UTP14A, SSRP1, UBE2K, NCBP1, APEX2, DDX27, CAMSAP1, SOX7, PRPF4, SGPL1, ID3, GRHL2, IPPK, RAB11FIP1, ZHX2,
SSPN, CHST13, RFC1, HMGCR, RITA1, IFRD2, CBLC, PPP1R16A, NFXL1, PPP1R26, WDR81, PPM1H, MROH6, TRIM44, GINS4, MLLT6, PCNX3, EBAG9, ZNF296, PRR15L, CAVIN2, PCSK9, ZNF35, PARP14, B3GNT2,
AIF1L, SET, RB1, PLK4, PLK1, MIPEP, MBD6, TICRR, ITFG2, RSRC1, BRD1, PRKCH, ATG7, TMED4, RXYLT1, ZNF622, MRE11, UCP2, DHRS11, KIF4B, TEAD2, LSR, GTF2F1, GRPEL1, ANO1,
MCPH1, OSTF1, GGCT, DUS3L, FUT2, AHSA1, POP1, IFIT1, MTFR2, THEM6, PTPRB, CGN, AGAP1, KRT7, AGPAT2, DBNL, TOM1L2, POLD2, MORC2, SQLE, RNPS1, CMTM8, TMEM87B, WAPL, PSMD14,
ARMC6, SMAGP, PTPRR, EEF2K, PIM1, MOB1A, SLCO1B3, SNU13, SMAD4, MPHOSPH8, MZT1, SLC7A1, RHOT2, FOXJ1, IFIT3, ZMYND19, TOMM22, KRT86, ANKLE2, SETMAR, CDC14B, MAK16, PGAP4, RUVBL1, HES1,
DONSON, LACTB2, POLR1C, CLDN3, MRPL38, MCM2, KLK1, TPRN, ELP4, VASN, TBC1D14, FANCD2, NUBP1, BID, FASN, PSG6, FAM3C, PPFIBP2, GTF3C5, SPINT2, ACAA1
